Gene set: hsa-miR-378e
Species: Homo sapiens
Database: Harmonizome dataset TargetScan Predicted Nonconserved microRNA Targets
Link: http://www.targetscan.org/cgi-bin/targetscan/vert_70/targetscan.cgi?mirg=hsa-miR-378e
Set type: microRNA
Association: target gene-microRNA associations predicted using nonconserved miRNA seed sequences
Measurement: association by computational motif search

Genes (368):
PROK2, NCAPG, ELAC1, ARFGAP3, GZMB, AFF1, CCR7, VPS53, GPN1, DMRT1, KDSR, KBTBD7, ZFPM2, CCNP, ESYT3, RPN2, EPB41L3, YAF2, CNNM4, C4orf46, UTY, SDAD1, CHAMP1, RP1L1, RBM12,
TRIAP1, SPATA3, COL6A2, KRT24, GPR156, GABRG2, AGK, KCNIP1, PLCXD2, CRLS1, RAB6D, TMEM245, PTGES3, SOST, PRR20B, PSMA1, PRR20C, PRR20A, PRR20D, PRR20E, RBBP9, AKAP19, PIK3CG, CHST2, NEUROD4,
TRAF6, MPP3, SLC7A6, ADCY2, LY6K, KRT74, PRR23C, WFDC12, TSHR, SLC44A5, CDAN1, CELSR3, PRDM7, SLC25A6, NEK1, PCSK6, ACSF3, NUAK2, CTTNBP2, MUCL3, WDR31, POLR2L, TLE2, ZNF510, PGLYRP4,
IP6K3, ZNF557, DHX58, PDE6G, IL33, SHE, DHX36, PRKCH, DCTPP1, PSMC2, KIR2DS5, CPD, LRP2, MMP8, MATCAP1, LIPG, NCAN, NKX3-1, ESRP2, VWA1, RSPH1, KIR2DS3, NDP, SGCZ, SLC7A6OS,
CD180, NMNAT1, PKD1L2, CHP2, IPO4, SLC20A2, ABCF2, EEIG1, CHRNA10, LETM1, MTAP, MSI2, ZNF599, RAPGEF6, CDC42BPA, CNTN5, PEBP1, SLC9A8, CCDC117, RASAL1, LINC02914, VSIG1, LCE1C, LIX1, FCGR1A,
PI4K2A, JADE3, WDR64, OAS3, CYP8B1, CCDC125, SLC45A2, UBQLN4, EMB, ZFP36L2, STON1-GTF2A1L, TRAF5, RAB6A, TUBGCP5, LPCAT4, RAMP1, ZC3H7B, GTF2A1L, UHRF1, AQP8, NCBP2, FOXQ1, WDFY3, VXN, GAB3,
SRP19, JMJD8, CAMKV, PHF7, COMMD10, HM13, PIM2, PTPRT, COX15, TBC1D24, SIRPB1, PLCB1, RNF213, OLIG1, SPDYE5, PRPSAP2, FSIP1, MSH3, RAB10, ERAP1, TMPRSS13, CERS3, PEF1, CACNG8, DNAJB5,
DNAJC18, PDXP, ATXN7L3B, SCML1, APOBEC2, TBC1D12, ANP32E, TWF1, PRDM9, IRGQ, DTYMK, CDIP1, AGTPBP1, SLC6A1, ACOT13, USP6NL, ARL10, IL17RD, DCK, ZNF821, NUP58, ALDH3A2, CYP7B1, EXOC2, HOXB4,
GPR180, KMT5B, C10orf88, CCDC174, MAOA, ZDHHC12, FBXO40, ALPG, RIMS4, GET1, RBX1, SEPSECS, SASH3, LINC01205, CRACDL, LINC02908, RNF125, ACP1, SMIM5, TRDMT1, GUCA1A, RANBP6, STAM2, CTNNA1, CAPRIN2,
HOOK3, GOLPH3L, CIPC, ZNF134, TSPYL4, NRL, EML6, TOR1AIP2, PALS2, TYW3, GRM6, GEMIN7, NAPG, DSCAM, SLC2A1, HNRNPLL, DPY19L4, BORCS5, MBNL2, VPS35, GFPT2, ZNF248, ZNF595, TYMSOS, IQSEC1,
TAF9B, SSPN, SLC25A13, RIC1, ARHGEF37, GYS1, LEPR, CRIPTO, ZNF623, GPT2, PRDM11, PARP12, ZNF705D, UBL4A, PURB, NEK4, GSPT2, LRCH3, NDFIP2, SPPL2B, CCDC102A, POMT2, SRGAP2, AHCTF1, KLK4,
EPM2A, CC2D2B, ANKRD13C, DAZAP2, INTS6, FAABTP, AKAP11, DIPK2B, MSR1, KRTAP4-12, ZHX1, OR6A2, SYNPO2, DMXL2, ADORA1, SINHCAF, NOX4, RIPPLY1, CISH, RNF150, VANGL1, GNA13, ADAMDEC1, SLC26A5, RAPGEF3,
HTR3C, PTPN11, LPCAT2, TAGAP, S1PR1, BAALC, ENOSF1, PLAG1, RFXAP, RLIG1, PSMA5, TACC1, EDEM1, GLIS3, DDO, FAM241B, ARID5B, DNAJC6, APOC2, C4orf33, HIPK3, KCNN3, TNFRSF10D, FLT1, TRIB2,
ADAR, ZNF189, ANK3, NELL1, RAPGEF5, TTR, CYGB, GPCPD1, ACSS2, BOLA1, CAMK1G, PHF2, IGFBP4, PAFAH1B1, POLR2C, PAK3, ARAP2, ZNF674, TOMM20L, TINF2, SORBS1, TUFM, TBC1D30, PTCD1, LYSET,
ITPRIPL2, TRIM66, SIN3B, ATP5MF-PTCD1, NT5DC1, ZNF317, CCDC141, GLDN, AK9, QKI, PITPNA, WSB2, ZNF705A, CCDC3, PAICS, NECAP2, PDCD6IP, OR7D2
